# metaphyseal dysplasia

Organism: Rattus norvegicus
Source: Rat Genome Database disease ontology annotations
Evidence codes: ISO sequence orthology

An osteochondrodysplasia that is characterized by abnormally broad ends of the arm and leg long bones resembling a boat oar or paddle due to enlargement of the spongy inner layer of bone.

Genes annotated directly (5):
- Col9a3 (collagen type IX alpha 3 chain): ISO from ClinVar PMID:28492532
- Csf1r (colony stimulating factor 1 receptor): ISO from ClinVar PMID:24120500
- Eri1 (exoribonuclease 1): ISO from ClinVar PMID:25741868
- Sfrp4 (secreted frizzled-related protein 4): ISO from CTD; ISO from OMIM; ISO from ClinVar PMID:25741868
- Trip11 (thyroid hormone receptor interactor 11): ISO from ClinVar PMID:25741868

Further genes annotated to more specific terms (12):
Sbds, Pth1r, Dnajc21, Srp19, Srp54a, Pole, Wac, Col10a1, Lrrc8c, Lrrk1, Serpini2, Efl1

Identifier: DOID:0080019
Synonyms: Bakwin-Krida syndrome; Edwin Pyle disease; metaphyseal dysplasia, Pyle type; metaphyseal dysplasia with little involvement of the cranial bones; PYL; Pyle's disease
Parent terms: is a osteochondrodysplasia
Child terms with annotated genes: Shwachman-Diamond syndrome (7); Jansen's metaphyseal chondrodysplasia (1); Schmid metaphyseal chondrodysplasia (1); osteosclerotic metaphyseal dysplasia (1); IMAGEI Syndrome (1); TIMES Syndrome (1)
